# heart field specification

Organism: Danio rerio
Source: Gene Ontology annotations
Aspect: biological process
Evidence codes: IGI genetic interaction

The process that results in the delineation of a specific region of the lateral mesoderm into the area in which the heart will develop.

Genes annotated directly (1):
- fn1a (fibronectin 1a): acts upstream of or within, IGI with ZFIN:ZDB-MRPHLNO-050620-2, ZFIN:ZDB-MRPHLNO-050620-3 PMID:23715551

Further genes annotated to more specific terms (3):
- hdac1 (histone deacetylase 1)
- ripply3 (ripply transcriptional repressor 3)
- isl2b (ISL LIM homeobox 2b)

Identifier: GO:0003128
Parent terms: is a specification of animal organ identity; part of heart formation
Child terms with annotated genes: secondary heart field specification (3)
